Decreased circulating thyroglobulin concentration
Homo sapiens, Human Phenotype Ontology gene annotations

The concentration of thyroglobulin in the blood circulation is below the lower limit of normal.

Identifier: HP:6000244
Synonyms: Decreased thyroglobulin concentration; Decreased thyroglobulin level; Decreased thyroglobulin level in blood; Reduced thyroglobulin concentration; Reduced thyroglobulin level; Reduced thyroglobulin level in blood
Parent terms: is a Abnormal circulating thyroglobulin concentration

Genes with this phenotype in their diseases (2):
- FOXE1 (forkhead box E1): Bamforth-Lazarus syndrome (OMIM:241850, 1/1)
- TG (thyroglobulin): thyroid dyshormonogenesis 3 (OMIM:274700, 2/2)
